Organism: Drosophila melanogaster
Source: Gene Ontology annotations
Aspect: cellular component
Evidence codes: IDA direct assay; IMP mutant phenotype

Genes annotated directly (15):
- Spt6 (Spt6): located in, IDA PMID:21576393
- wge (winged eye): is active in, IDA PMID:27145109
- FLASH (FLICE-associated huge protein): is active in, IDA PMID:19854135; IDA PMID:21576393; IMP PMID:28838946; IDA PMID:32094262; 1 more | located in, IDA PMID:25694448
- crm (cramped): is active in, IDA PMID:21336627
- Parp1 (Poly-(ADP-ribose) polymerase 1): located in, IDA PMID:19229318
- mxc (multi sex combs): is active in, IDA PMID:18042462; IDA PMID:21576393; IDA PMID:25694448; IMP PMID:28838946; 1 more | located in, IDA PMID:21886841
- Lsm11 (Lsm11): is active in, IDA PMID:18042462; IDA PMID:32111032 | located in, IDA PMID:16533947; IDA PMID:17442888; IDA PMID:17595295; IDA PMID:19158395; 1 more
- Myc (Myc): located in, IDA PMID:21886841
- coil (coilin): located in, IDA PMID:19158395; IDA PMID:21886841
- snRNA:U7 (small nuclear RNA U7): located in, IDA PMID:16533947; IDA PMID:17595295; IDA PMID:19158395; IDA PMID:19620235
- mute (muscle wasted): is active in, IDA PMID:20647374; IDA PMID:21576393; IDA PMID:27145109; IMP PMID:28838946
- Sym (Symplekin): is active in, IDA PMID:18042462; IDA PMID:25493544 | located in, IDA PMID:18042462
- Lsm10 (Lsm10): is active in, IDA PMID:19620235; IMP PMID:28838946 | located in, IDA PMID:16533947; IDA PMID:17595295
- Prp40 (pre-mRNA processing factor 40): located in, IDA PMID:32094262
- Clamp (Chromatin-linked adaptor for MSL proteins): is active in, IDA PMID:28838946

GO term: histone locus body
A nuclear body associated with the histone gene locus that is thought to contain all of the factors necessary for histone mRNA transcription and pre-mRNA processing. In Drosophila, U7 snRNP is located in the histone locus body rather than the distinct Cajal body.
Identifier: GO:0035363
Synonyms: HLB
Parent terms: is a nuclear ribonucleoprotein granule
